determination of stomach left/right asymmetry
Mus musculus, Gene Ontology annotations

Determination of the asymmetric location of the stomach with respect to the left and right halves of the organism.

Identifier: GO:0071909
Parent terms: is a determination of digestive tract left/right asymmetry; part of stomach development
Aspect: biological process
Evidence codes: IEA electronic annotation; ISO sequence orthology

Genes annotated directly (1):
- Nphp3 (nephronophthisis 3 (adolescent)): involved in, IEA; ISO
